Relations of Homo sapiens SPI1 in MSigDB transcription factor motif sets, through Pathway Commons

SPI1 controls expression of ABI1; ABI3; ACOT7; ACSBG1; ACSL4; ACTR2; ACVRL1; ADAM11; ADAM15; ADAMTS1; ADAP1; ADCY4; ADD3; ADGRG1; ADGRG3; ADNP; ADORA1; ADORA3; AGAP2; AHR; ALDOA; ANGPT1; ANGPT2; ANGPTL1; ANGPTL2.
SPI1 controls expression of ANKRD28; ANP32A; APOBR; AR; ARAP1; ARFGAP2; ARFGEF1; ARHGAP8; ARHGEF15; ARHGEF4; ARID1A; ARL6IP6; ASB2; ASB7; ASTN1; ATP13A2; ATP1B3; ATP2A3; ATP5MC1; ATP5PD; ATPAF2; BAG1; BCL2; BCLAF3; BEND6.
SPI1 controls expression of BIN2; BIRC3; BMP5; BNC2; BRAF; BRD9; C1QTNF5; C1orf122; C1orf162; CA4; CACNA1D; CACNA1G; CALHM2; CAMK1D; CAMK2B; CAPN3; CBFA2T3; CBX8; CCDC68; CCDC88B; CCN1; CCR7; CCT7; CD101; CD200R1.
SPI1 controls expression of CD300LF; CD36; CD37; CD5; CD79B; CDC5L; CDK8; CDKN2A; CDV3; CDX2; CEBPE [PMID 9177240, 10233885, 10330422, 17562868, 18776924, 20661648 and 2 more]; CEBPG; CEP135; CFAP251; CHD2; CHMP5; CHRM4; CKB; CLIC1; CLNK; CLSTN3; CLUH; CMYA5; CNGB1; CNNM1.
SPI1 controls expression of CNOT6L; CNST; CORO1C; CPEB4; CREB3; CREB5; CSAD; CSF1; CSF2; CSF3; CTBP2; CTNND1; CTSA; CTSG; CUEDC1; CX3CL1; CXCR3; CXXC5; CYB5R3; CYP1B1-AS1; CYTH4; CYTOR; DALRD3; DCAF1; DCAF17.
SPI1 controls expression of DCANP1; DDX23; DENND2B; DERL3; DGKZ; DHH; DHX30; DIPK2A; DLAT; DLC1; DLX4; DMP1; DMTF1; DNAI1; DNAI4; DNMT3A; DOCK11; DOK2; DOP1A; DPP8; E2F3; EFNA1; EFNB3; EGLN2; EID1.
SPI1 controls expression of EIF3E; EIF4EBP1; ELMO1; ELN; ELOVL5; ELOVL6; EMC6; EMCN; EMX2; ERBB3; ERF; ESAM; ESM1; ESRP2; ESRRA; ETF1; ETV1; ETV6; EVA1A; EVA1B; EVI2B; EVX1; FAM110A; FAM219A; FAM241A.
SPI1 controls expression of FAM241B; FAM3D; FAM81A; FAT1; FAU; FBXL20; FBXO11; FBXW4; FCGR1A; FCRLA; FGD2; FGF12; FGF14; FGF20; FKRP; FLNC; FMNL1; FOXA1; FOXO4; FRMD8; FUT8; FYN; G6PC3; GAL3ST3; GALE.
SPI1 controls expression of GALNT4; GAREM1; GATA3; GCK; GGNBP2; GID4; GIMAP4; GIT2; GLRX5; GLYR1; GNGT2; GPAT3; GPN2; GPR107; GPR137B; GPR162; GPR173; GPR85; GRID2; GRIK2; GRIN2B; H1-10; HAPLN1; HAUS3; HHEX.
SPI1 controls expression of HMGN3; HNRNPA3; HNRNPUL1; HOXA1; HOXB8; HOXC4; HOXC6; HPRT1; HR; HTR2B; HTR3B; HYAL3; ICA1; ICAM2; ID3; IKZF2; IL12B; IL13; IL17C; IL17RE; IL18; IL4I1; ILRUN; IMPDH1; INPP5F.
SPI1 controls expression of IRAG2; IRAK4; IRF2BPL; IRF8; ITGA11; ITGA2B; ITGAL; ITGB7; ITPR2; ITPRIPL1; JAKMIP2; JARID2; KALRN; KCNAB1; KCNMB3; KCNQ1; KCNQ5; KDM2A; KIFC3; KIRREL3; KIRREL3-AS3; KLHL3; KLK13; KMT2B; KMT2D.
SPI1 controls expression of KMT2E; KRT23; KTN1; LAIR1; LAMA3; LAMP2; LANCL3; LCP2; LECT2; LEMD1; LGALS4; LIF; LIMD1; LINC01138; LINC03040; LINS1; LRRC28; LRRC32; LRRFIP1; LSM12; LTA; LTB4R; LTC4S; LUC7L; LYL1.
SPI1 controls expression of LYN; MAGED1; MAP1S; MAP2K1; MAP4K2; MAP9; MAPK3; MARCHF1; MARK3; MATN3; MAX; MED15; MEIS2; METTL8; MGAT4C; MIER1; MKX; MLLT10; MMP9; MMRN2; MOB3C; MPO; MR1; MRPL17; MRPL49.
SPI1 controls expression of MRPS18B; MSH5; MSX1; MTMR12; MTPN; MTX2; MUC13; MXD4; NAA80; NAV1; NAV2; NCAM1; NCEH1; NCF2; NCK1; NCKAP1L; NDFIP1; NDN; NEURL2; NFAT5; NFKB2; NFYA; NHERF1; NINJ2; NIPBL.
SPI1 controls expression of NKX2-2; NLGN3; NOSTRIN; NPTN; NR1H3; NR2C2; NRP1; NTS; NUFIP2; OARD1; ONECUT1; ORC4; ORMDL3; OSBPL7; OSER1; OTP; OVOL2; P2RY10; PABPC1; PACC1; PAK1IP1; PARP8; PATZ1; PAX2; PAX6.
SPI1 controls expression of PAX8; PBX1; PBX4; PCDH10; PCDH17; PCDH9; PCDHAC2; PCDHGA5; PCSK5; PDLIM2; PFKFB4; PHETA2; PHOX2B; PI4K2A; PI4KB; PIEZO1; PIK3AP1; PIK3CG; PIK3R3; PITX2; PKN1; PLA2G4A; PLAGL2; PLAT; PLCB2.
SPI1 controls expression of PLCD1; PLD3; PLVAP; PLXNC1; PML; POC1B; POFUT1; POLD3; POLD4; POU2AF1; POU2F1; PPP1CA; PPP1CC; PPP1R10; PPP1R14C; PPP4R3B; PPRC1; PRADC1; PRDM5; PRICKLE1; PRSS27; PSD3; PSEN1; PSIP1; PSMD9.
SPI1 controls expression of PTAFR; PTBP3; PTGDR2; PTGIR; PTGS1; PTHLH; PTK7; PTMS; PTPN22; PTPN6; PTPN7; PTPRCAP; PTPRH; PTPRJ; RAB20; RAB2B; RAB34; RAB39A; RAB5C; RAB8B; RAC2; RALA; RALY; RAPGEF1; RASGRP3.
SPI1 controls expression of RASIP1; RBM6; RBMS3; RBP5; RCBTB1; RERG; REST; RGS12; RHOA; RHOJ; RILPL1; RINL; RLIM; RNF111; ROCK1; RORA; RPL17; RPL28; RREB1; RTP1; RUFY1; RXFP4; S100A10; S100G; SAMSN1.
SPI1 controls expression of SCAF11; SCAF8; SCG3; SCRT2; SEC14L2; SEC16B; SEC24B; SECISBP2L; SEMA6B; SEPTIN1; SESN2; SESN3; SEZ6L2; SH2D3C; SH3RF1; SH3TC1; SIK3; SIPA1; SIRPA; SKAP1; SLA2; SLC12A4; SLC16A13; SLC16A6; SLC1A5.
SPI1 controls expression of SLC27A3; SLC39A14; SLC39A5; SLC41A1; SLC43A2; SLC7A1; SLC9A1; SMOX; SMS; SNAI1; SNCG; SOST; SOX5; SP6; SPATA6; SPECC1; SPRED2; SRC; SRP72; SRRM1; SSBP4; ST8SIA4; STAB1; STAP1; STARD13.
SPI1 controls expression of STAT5A; STAT6; STC2; STRN4; SWT1; SYNRG; SYT7; SYTL1; TACR1; TAX1BP3; TBC1D10C; TBC1D8; TBCC; TBXAS1; TCF12; TCIRG1; TCN2; TCTA; TFAP2C; TFAP4; TFB2M; TFE3; TGM7; TIE1; TIMELESS.
SPI1 controls expression of TLL1; TLN1; TLR4; TMC3; TMEM178A; TMEM185A; TMEM204; TMEM229B; TMEM59L; TMIGD3; TMOD3; TMPO; TNF; TNFSF13; TNFSF14; TNK1; TOB2; TPM2; TPM3; TRAIP; TREML2; TREML4; TREX2; TRIM63; TRIP13.
SPI1 controls expression of TRMT1L; TRPM3; TRPV2; TTC23; TWIST1; TYROBP; UBALD2; UBE2D3; UNC13D; URB1-AS1; USP46; UXT; VASP; VAV1; VDAC2; VGLL4; VIM; VIP; VSIG2; WASF2; WDFY3; WDFY3-AS2; WNT3; WNT5A; WNT6.
SPI1 controls expression of WNT9B; XIAP; YRDC; YWHAQ; YWHAZ; ZBTB14; ZBTB7A; ZFAND3; ZFYVE1; ZIC2; ZNF384; ZNF502; ZNF532; ZNF777; ZNFX1.
SPI1 has its expression controlled by ATF2; ATF3; CREB1; ETS1; ETS2; ETV4; MAZ; MYOD1; MYOG; SREBF1; STAT6; TCF3.